Relations of Homo sapiens TNKS2 in curated interaction databases, through Pathway Commons

TNKS2 interacts with AMOT (BioGRID) [PMID 27521426]; AMOTL1 (BioGRID) [PMID 27521426]; AMOTL2 (BioGRID) [PMID 27521426]; ANKRD28 (IntAct/BioGRID) [PMID 23414517]; AP2M1 (IntAct/BioGRID) [PMID 26186194, 28514442, 33961781]; ARAP3 (BioGRID) [PMID 17314030]; ARHGEF40 (IntAct/BioGRID) [PMID 32203420]; ARPIN (IntAct/DIP) [PMID 26774128]; ATG16L1 (BioGRID) [PMID 29634390]; AXIN1 (IntAct/BioGRID) [PMID 22153077, 31554794]; AXIN2 (IntAct/BioGRID) [PMID 19759537, 27521426]; BABAM1 (IntAct/BioGRID) [PMID 22153077, 26186194, 26845027, 28514442, 33961781]; BCR (IntAct) [PMID 22153077]; BRCA1 (BioGRID) [PMID 26845027]; CACNA1S (IntAct) [PMID 12080061, 22153077]; CCDC85A (BioGRID) [PMID 33961781]; CDKN1A (BioGRID) [PMID 36383218]; CELF5 (IntAct/BioGRID) [PMID 28514442, 33961781]; CEP170 (IntAct) [PMID 22153077]; CGREF1 (BioGRID) [PMID 33961781]; CHD1L (IntAct/BioGRID) [PMID 28514442, 33961781]; CUL5 (IntAct/BioGRID) [PMID 21145461]; DIDO1 (IntAct) [PMID 22153077]; DISC1 (IntAct/BioGRID) [PMID 22153077, 31413325, 33961781]; DSCR9 (IntAct) [PMID 35914814].
TNKS2 interacts with EPHA1 (IntAct) [PMID 31413325]; EPN3 (IntAct/BioGRID) [PMID 26186194, 28514442, 33961781]; FAM117B (IntAct/BioGRID) [PMID 28514442, 33961781]; FASTK (IntAct) [PMID 22153077]; FAT4 (IntAct) [PMID 22153077]; FBLN2 (IntAct) [PMID 12080061]; FHIP1B (IntAct) [PMID 34882091]; FNBP1 (IntAct) [PMID 22153077]; FTCD (BioGRID) [PMID 11278563]; GMDS (IntAct/BioGRID) [PMID 28514442, 33961781]; GRB14 (BioGRID/HPRD) [PMID 11278563]; HIF1AN (IntAct/BioGRID) [PMID 21251231, 26972000, 28514442, 33961781]; HOXB2 (IntAct) [PMID 12080061, 22153077, 35016035]; IFIH1 (BioGRID) [PMID 35733260]; LNPEP (IntAct/BioGRID/HPRD) [PMID 10988299, 11802774, 12080061, 22153077]; LRP1 (IntAct/BioGRID) [PMID 28514442, 33961781]; MAPK1 (BioGRID) [PMID 10988299]; MAPK8IP3 (IntAct/BioGRID) [PMID 28514442, 33961781]; MAVS (BioGRID) [PMID 35733260]; MCL1 (IntAct) [PMID 22153077]; MDC1 (BioGRID) [PMID 26845027]; MPDZ (BioGRID) [PMID 33961781]; MYO18B (IntAct) [PMID 22153077]; NANOS2 (IntAct/BioGRID) [PMID 28514442, 33961781]; NUMA1 (IntAct) [PMID 12080061, 22153077].
TNKS2 interacts with PAGE4 (BioGRID) [PMID 32698014, 33961781]; PPL (BioGRID) [PMID 33961781]; PPP1R12B (BioGRID) [PMID 33961781]; PPP1R12C (IntAct) [PMID 12080061, 22153077]; PTEN (BioGRID) [PMID 25547115]; RAD54L (IntAct) [PMID 22153077]; RANBP9 (BioGRID) [PMID 35833506]; RNF146 (IntAct/BioGRID) [PMID 21799911, 27521426]; RNF166 (IntAct/BioGRID) [PMID 26186194, 28514442, 33961781]; SASH1 (BioGRID) [PMID 30480076]; SH3BP2 (IntAct/BioGRID) [PMID 22153076, 22153077]; SH3BP5 (IntAct/BioGRID) [PMID 31413325, 34128958]; SH3BP5L (IntAct/BioGRID) [PMID 28514442, 33961781, 34128958]; SLC35A5 (IntAct/BioGRID) [PMID 26186194, 28514442, 33961781]; SNRNP40 (IntAct/BioGRID) [PMID 30021884]; SOST (BioGRID) [PMID 33961781]; STK11 (BioGRID) [PMID 31554794]; STRN (IntAct) [PMID 22153077]; TAOK2 (IntAct) [PMID 22153077]; TAX1BP1 (IntAct) [PMID 12080061]; TERF1 (IntAct/BioGRID/HPRD) [PMID 10988299, 11454873, 11739745, 11802774, 12080061, 22153077 and 3 more]; TNKS (HPRD) [PMID 11802774]; TNKS1BP1 (IntAct/BioGRID/HPRD) [PMID 11854288, 12080061, 22153077]; TRIM25 (BioGRID) [PMID 29117863]; UIMC1 (BioGRID) [PMID 26845027].
TNKS2 interacts with USP25 (IntAct/BioGRID) [PMID 12080061, 22153077, 28619731, 35914814]; ZNF512B (IntAct/BioGRID) [PMID 15231748]; ZNRD2 (IntAct/BioGRID) [PMID 28514442, 33961781].
TNKS2 is in a complex with TERF1 (CORUM) [PMID 12080061]; TNKS (CORUM) [PMID 12080061].